# carboxy-lyase activity

Organism: Aspergillus nidulans FGSC A4
Source: Gene Ontology annotations
Aspect: molecular function
Evidence codes: IBA biological aspect of ancestor; IEA electronic annotation

Catalysis of the nonhydrolytic addition or removal of a carboxyl group to or from a compound.

Genes annotated directly (1):
- ANIA_10619 (pyridoxal phosphate-dependent decarboxylase family protein): enables, IBA

Genes annotated directly: enables, IBA; IEA (8):
ANIA_00050, ANIA_02091, ANIA_02118, ANIA_03601, ANIA_06723, ANIA_07164, ANIA_10299, orsB

Genes annotated directly: enables, IEA (4):
coq4 pdcA mvd1 ANIA_08396

Further genes annotated to more specific terms (18):
trpC ANIA_08231 pyrG ANIA_03626 ANIA_00910 ANIA_03846 ANIA_07278 ANIA_01767 acuF ANIA_02733 ANIA_10700 ANIA_05447 PSD2 ANIA_07989 ANIA_07385 ANIA_04305 ANIA_11161 ANIA_00919

Identifier: GO:0016831
Synonyms: decarboxylase activity
Parent terms: is a carbon-carbon lyase activity
Child terms with annotated genes: adenosylmethionine decarboxylase activity (1); diphosphomevalonate decarboxylase activity (1); glutamate decarboxylase activity (2); indole-3-glycerol-phosphate synthase activity (1); ornithine decarboxylase activity (1); orotidine-5'-phosphate decarboxylase activity (2); phosphatidylserine decarboxylase activity (5); phosphoenolpyruvate carboxykinase activity (1); phosphopantothenoylcysteine decarboxylase activity (2); phosphoribosylaminoimidazole carboxylase activity (1); pyruvate decarboxylase activity (2); uroporphyrinogen decarboxylase activity (1); oxaloacetate decarboxylase activity (1); 6-methylsalicylate decarboxylase activity (1); 4-hydroxy-3-methoxy-5-polyprenylbenzoate decarboxylase activity (1)
